# Congenital anomaly of skeletal bone

Organism: Homo sapiens
Source: DisGeNET, all sources
Class: Congenital Abnormality

Score below 0.1, mostly text-mined (8):
SOX9 BMP4 PCYT1A PTPN11 RYR1 SRA1 ADGRG6 CERNA3

UMLS: C0265509
